Organism: Homo sapiens
Source: DisGeNET, curated associations
Class: Disease or Syndrome

Associated genes (12):
- GFAP (glial fibrillary acidic protein): score 0.31; CTD; 1 papers
- AIF1 (allograft inflammatory factor 1): score 0.30; CTD; 1 papers
- CALCA (calcitonin related polypeptide alpha): score 0.30; CTD; 1 papers
- FOS (Fos proto-oncogene, AP-1 transcription factor subunit): score 0.30; CTD; 1 papers
- GRIN1 (glutamate ionotropic receptor NMDA type subunit 1): score 0.30; CTD; 1 papers
- IL1B (interleukin 1 beta): score 0.30; CTD; 1 papers
- PRKCG (protein kinase C gamma): score 0.30; CTD; 1 papers
- MAPK1 (mitogen-activated protein kinase 1): score 0.30; CTD; 1 papers
- MAPK3 (mitogen-activated protein kinase 3): score 0.30; CTD; 1 papers
- MAPK8 (mitogen-activated protein kinase 8): score 0.30; CTD; 1 papers
- MAPK9 (mitogen-activated protein kinase 9): score 0.30; CTD; 1 papers
- TNF (tumor necrosis factor): score 0.30; CTD; 1 papers

Disease: Trigeminal Neuralgia, Idiopathic
UMLS: C0393786
